Transcription factor: Cdc45 (Cell division cycle 45)
Species: Drosophila melanogaster
Database: TFLink, small- and large-scale evidence

Targets (405):
kcc, CG33635, RpS4, SkpD, CG33467, CG31875-RA, idc, Kots, CG33791-RB, Sema1b, p38c, bs, Fis1, stmA, anox, shtd, beat-Ia, ana2, Bdp1, Pits, CG15876, apt-RB, CG13144, Hmt4-20, CG13623,
CG13339, Grip71, NimC3, CG9922, Dredd, CG13114, CG11029, CSN3, CG7382, Cyp6d5, Hem, CASK, loqs, CG3163, ZnT49B, Rad17, mask, Sas10, CG10713, PP2A-B'-RK, Nufip, Acadvl, CG14630, CG33322, skpD-RA,
CG1663, Rpn13, Nufip-RA, Cyp6d2, RpS8, l(2)SH0834, CG42784, CG14050, CG8353, CG9302, mRpL4, eIF3j, beat-Ia-RA, pdm2, w, CG14210, CG2807, CG13038, CG15449, Camta, CG33714-RA, Sec6, CG42857-RA, CtsL1, SoYb,
CG34141, Orc2, CG10314, Pka-R2, Ndf, CG6294, oc, SiaT, asrij, CG34282-RA, SmydA-8, Tsp42Eq, Glys, Paris, Nup160, CG18213, Ssdp-RB, CG12123, Plp, PP2A-B'-RC, Fhos, CG13114-RB, CG14481, san, CG42534,
sd, CG1416, sug, meso18E, CG3739, ix, Tmep, chic, CG14883, AP-1gamma, Nt5b, BcDNA.GH03108, Atg3, Prosbeta4R1, rhea, CG2854, psq, RpL13, CG30154, Hsc70-3, CG12910-RA, CG17494-RB, CG30377, Tap42, CG18213-RB,
CG34457, CG10311, plum, CG11456, CG15800, CG2608, CG11964, C3G, CG5973, unc-13-RC, CG7384, CG42394, CG34282, Cyp309a2, Imp, CG4017, Faf2, gro, mv, apt, CG11963-RB, CG5390, rdgC, ORMDL, apolpp,
Cdc2rk, CG33062, RpS5b, mRpL16, CG2604, CG3987, RpL3, robo-RB, HSPC300, AOX4, CG6299, CG17855, CG30154-RA, Frl, svp, SkpA, CG43367, MED1, Jra, Cyp4e1, CG43993, CG44094, Hsp60D, CG34133, CG13408,
RpL15, Rme-8, frac, CG31122, Sclp, YME1L, Rab26, RN-tre, trr, CG4733, Ing3, trus, CG42851, CG18766, CG5653, CG46307, Csl4, Gdi, CG42851-RA, DJ-1alpha, CG33125, CG17806, Larp4B, GalT1, CG5757,
Or71a, RhoGEF3, CG42857, pcm, cac, gcm2, CG15579, zyd, Osi19, CG14664-RA, EbpIII, maca, Apt1, CG6664, CG6574, Uvrag, mRF1, CG12128-RA, unc-13-RB, CG30377-RA, akirin, CG32428-RA, bip1, CG7987, CG17319-RA,
CG33181-RD, unc-13, CG12920, CG46308, Acox3, CG7879, cg-RF, pan, CG15252, su(sable), sofe, CG17744, stumps, Naa30B, CG8206, Cul2, CG33984-RA, Rad17-RA, scrib, Rac2, CG43736, tna-RB, beta-PheRS, Zip99C, cv-2,
Pcp, CG4440, CG34141-RA, rhea-RA, CG8372, Ent2, yin, HIPP1, CG33635-RA, CG33791, Trmt6, CG14395, CG18170, TRAM, CG7054, CG12910, Zip42C.2, CG33082-RA, eIF4A, SLIRP1, eIF3c, Sf3b1, Eaf6, dunk, CG12128,
CG7728, Kr-h1, up, HP1e, kek5, ZnT86D, CG11679, tna, trem, cdc2rk-RA, org-1, CG10660, Rpp21, NaCP60E, AGO3, CG33298, CG42728-RA, ND-18, wupA, sr, CG13339-RA, NaPi-III, Adat1, CG2790, CG8778,
Camp, Kdm5, CAH3, Slmap, CG42854, LpR2, CG9329, CG14664, Spps, Myo61F, Dref, CG42364, Sfp79B, Cpr66Cb, wapl, CG3097, swa, ps-RK, Aduk, SCOT, Ythdc1, Pfas, ScsbetaA, CG32549-RA, lwr,
nrv1, CG30334, Nhe2, CG7878, Sil1, CG1208, Blimp-1, CG15930, robo1, mRpL11, Eip74EF, HtrA2, CG15514, CG1941, CG13058-RA, Ufd1, Nap1, ssp, CG33181, opa, CG42711, CG13484, CG15343, cu, wrd,
CDK2AP1, Klp10A, Ssrp, Dip-B, CG6484, da, qvr, Chd3, CG7120, Mlf, Tsp42Er-RA, CG31875, Ggamma1, CG11294, ptc, CG4789, CG12133, CG9485, CG18815-RA, Ir25a, cl, 2mit, CG10600, Tsp42Er, CCHa1-R,
CG11138-RC, Caf1-55, CG13058, Ubc2, beta4GalNAcTA, CG16972, CG33691-RB, RhoGAP92B, ClC-a, Rme-8-RA, mam, brv2, Rpp14b, CG5281, Spn77Bc, Drep4, CG32428, trh, phr6-4, Sh3beta, Pdk, nej, CG41099, Cyt-c-d, Ssdp,
lola, Ogdh, CG7985, ps, cg
